Organism: Gallus gallus
Source: Gene Ontology annotations
Aspect: biological process
Evidence codes: IBA biological aspect of ancestor; IEA electronic annotation; ISS sequence or structural similarity

Genes annotated directly (2):
- KNSTRN (kinetochore-localized astrin/SPAG5 binding protein): involved in, IEA; IBA
- CDC42 (cell division cycle 42): involved in, ISS; IEA

Genes annotated directly: involved in, IEA (4):
ECT2, NEK2, RACGAP1, SPAG5

Further genes annotated to more specific terms (5):
SIRT2, KAT2B, BECN1, RCC2, HNRNPU

GO term: regulation of attachment of spindle microtubules to kinetochore
Any process that modulates the frequency, rate or extent of the attachment of spindle microtubules to the kinetochore.
Identifier: GO:0051988
Synonyms: regulation of kinetochore-microtubule attachment
Parent terms: is a regulation of cell cycle process
Regulates: regulates attachment of spindle microtubules to kinetochore
Child terms with annotated genes: positive regulation of attachment of spindle microtubules to kinetochore (5); regulation of attachment of mitotic spindle microtubules to kinetochore (3)
